# PMC10243915-uxad037 Suppl Supplementary Table S1B-Table s3b.pdf-409-SOX18 SOX18

Organism: Homo sapiens
Source: Enrichr library Rummagene transcription factors
Set type: gene sets mined from supplementary tables of open-access papers
Resource: https://rummagene.com/

Genes (43):
- ALDH5A1 (aldehyde dehydrogenase 5 family member A1)
- PCSK6 (proprotein convertase subtilisin/kexin type 6)
- LMO4 (LIM domain only 4)
- BPIFB6 (BPI fold containing family B member 6)
- NHERF2 (NHERF family PDZ scaffold protein 2)
- LILRB2 (leukocyte immunoglobulin like receptor B2)
- CISD3 (CDGSH iron sulfur domain 3)
- KRT80 (keratin 80)
- KRTAP9-6 (keratin associated protein 9-6)
- KRTAP9-3 (keratin associated protein 9-3)
- NTMT1 (N-terminal Xaa-Pro-Lys N-methyltransferase 1)
- LILRA3 (leukocyte immunoglobulin like receptor A3)
- UVRAG (UV radiation resistance associated)
- KRTAP9-2 (keratin associated protein 9-2)
- CLEC11A (C-type lectin domain containing 11A)
- MROH8 (maestro heat like repeat family member 8)
- LILRA1 (leukocyte immunoglobulin like receptor A1)
- KRTAP9-8 (keratin associated protein 9-8)
- KRTAP4-11 (keratin associated protein 4-11)
- AKIP1 (A-kinase interacting protein 1)
- LILRA6 (leukocyte immunoglobulin like receptor A6)
- LILRA2 (leukocyte immunoglobulin like receptor A2)
- LILRA4 (leukocyte immunoglobulin like receptor A4)
- RNMT (RNA guanine-7 methyltransferase)
- LILRB5 (leukocyte immunoglobulin like receptor B5)
- CDK15 (cyclin dependent kinase 15)
- RPS25 (ribosomal protein S25)
- KRTAP9-9 (keratin associated protein 9-9)
- SLC4A4 (solute carrier family 4 member 4)
- CALR3 (calreticulin 3)
- LILRB1 (leukocyte immunoglobulin like receptor B1)
- TDRD6 (tudor domain containing 6)
- OR51B4 (olfactory receptor family 51 subfamily B member 4)
- IP6K3 (inositol hexakisphosphate kinase 3)
- RPF2 (ribosome production factor 2 homolog)
- KRTAP9-4 (keratin associated protein 9-4)
- SMIM7 (small integral membrane protein 7)
- PPP2R5C (protein phosphatase 2 regulatory subunit B'gamma)
- GABRG1 (gamma-aminobutyric acid type A receptor subunit gamma1)
- PLXNC1 (plexin C1)
- KRTAP9-7 (keratin associated protein 9-7)
- MFAP3L (microfibril associated protein 3 like)
- NOD1 (nucleotide binding oligomerization domain containing 1)

Study: PMC10243915
